Organism: Homo sapiens
Source: Gene Ontology annotations
Aspect: cellular component
Evidence codes: EXP inferred from experiment; IBA biological aspect of ancestor; IDA direct assay; IEA electronic annotation; IMP mutant phenotype; ISS sequence or structural similarity; TAS traceable author statement

Genes annotated directly (20):
- ATG101 (autophagy related 101): is active in, IBA | located in, IDA PMID:19597335; IEA
- ATG13 (autophagy related 13): is active in, IBA | located in, EXP PMID:19211835; IDA PMID:19597335; ISS; IEA
- ATG14 (autophagy related 14): is active in, IDA PMID:20713597
- ATG7 (autophagy related 7): is active in, IDA PMID:37943659; IBA | located in, IEA
- ATG9A (autophagy related 9A): is active in, IBA | located in, IDA PMID:22456507
- BCAS3 (BCAS3 microtubule associated cell migration factor): is active in, IBA | located in, IDA PMID:33499712; IEA
- NBR1 (NBR1 autophagy cargo receptor): located in, IEA
- PHAF1: located in, IDA PMID:33499712; IEA
- RB1CC1 (RB1 inducible coiled-coil 1): is active in, IDA PMID:28561066 | located in, IDA PMID:19597335; IDA PMID:28561066; IEA
- SQSTM1 (sequestosome 1): located in, EXP PMID:34471133; IEA
- STX12 (syntaxin 12): located in, IMP PMID:24095276
- TAX1BP1 (Tax1 binding protein 1): located in, EXP PMID:33226137; EXP PMID:34471133; IEA
- ULK1 (unc-51 like autophagy activating kinase 1): is active in, IBA | located in, IDA PMID:19597335; IEA
- ULK3 (unc-51 like kinase 3): is active in, IBA | located in, TAS PMID:19279323
- VMP1 (vacuole membrane protein 1): located in, IEA
- WDR45 (WD repeat domain 45): located in, EXP PMID:21802374; IDA PMID:28561066; IEA
- WDR45B (WD repeat domain 45B): located in, IDA PMID:28561066; IEA
- WIPI1 (WD repeat domain, phosphoinositide interacting 1): located in, IDA PMID:15602573; IDA PMID:28561066; IDA PMID:33499712; IEA
- WIPI2 (WD repeat domain, phosphoinositide interacting 2): located in, IDA PMID:22456507; IDA PMID:28561066; IDA PMID:33499712
- ZFYVE1 (zinc finger FYVE-type containing 1): located in, IDA PMID:23455425; EXP PMID:25876663; EXP PMID:31293035; IDA PMID:33499712; 1 more

Genes annotated directly: is active in, IBA (10):
ATG2A, ATG2B, ATG3, ATG9B, BECN1, BECN2, PIK3C3, SNX30, SNX7, ULK2

Complexes and other annotated entities (1):
- ULK1-ATG13-RB1CC1-ATG101 autophagy initiation complex: located in, IDA PMID:19597335

Further genes annotated to more specific terms (6):
- ATG12 (autophagy related 12)
- ATG16L1 (autophagy related 16 like 1)
- ATG5 (autophagy related 5)
- RAB1B (RAB1B, member RAS oncogene family)
- RAB33B (RAB33B, member RAS oncogene family)
- STBD1 (starch binding domain 1)

GO term: phagophore assembly site
Punctate structures proximal to the endoplasmic reticulum which are the sites where the Atg machinery assembles upon autophagy induction.
Identifier: GO:0000407
Synonyms: PAS
Parent terms: is a cellular anatomical structure; part of cytoplasm
Child terms with annotated genes: phagophore assembly site membrane (20)
